Organism: Homo sapiens
Source: miEAA, GO Annotations indirect mature

microRNAs (141):
hsa-miR-106a-5p, hsa-miR-106b-5p, hsa-miR-1207-5p, hsa-miR-1226-3p, hsa-miR-124-3p, hsa-miR-1273h-5p, hsa-miR-1292-3p, hsa-miR-130a-3p, hsa-miR-130b-3p, hsa-miR-130b-5p, hsa-miR-1470, hsa-miR-149-3p, hsa-miR-150-5p, hsa-miR-1587, hsa-miR-17-5p, hsa-miR-181b-2-3p, hsa-miR-181b-3p, hsa-miR-1827, hsa-miR-186-3p, hsa-miR-1910-3p, hsa-miR-1976, hsa-miR-19a-5p, hsa-miR-19b-1-5p, hsa-miR-19b-2-5p, hsa-miR-20a-5p,
hsa-miR-20b-5p, hsa-miR-2467-3p, hsa-miR-26b-3p, hsa-miR-301a-3p, hsa-miR-301b-3p, hsa-miR-302a-3p, hsa-miR-302b-3p, hsa-miR-302c-3p, hsa-miR-302d-3p, hsa-miR-302e, hsa-miR-30b-3p, hsa-miR-3123, hsa-miR-3191-5p, hsa-miR-3192-5p, hsa-miR-335-5p, hsa-miR-3612, hsa-miR-3620-5p, hsa-miR-3664-5p, hsa-miR-3666, hsa-miR-3689a-3p, hsa-miR-3689b-3p, hsa-miR-3689c, hsa-miR-372-3p, hsa-miR-373-3p, hsa-miR-377-5p,
hsa-miR-384, hsa-miR-3919, hsa-miR-411-5p, hsa-miR-4257, hsa-miR-4279, hsa-miR-4290, hsa-miR-4295, hsa-miR-4326, hsa-miR-4420, hsa-miR-4438, hsa-miR-4492, hsa-miR-4498, hsa-miR-4530, hsa-miR-4537, hsa-miR-454-3p, hsa-miR-455-3p, hsa-miR-4656, hsa-miR-4659a-5p, hsa-miR-4659b-5p, hsa-miR-4671-3p, hsa-miR-4675, hsa-miR-4714-3p, hsa-miR-4722-3p, hsa-miR-4728-5p, hsa-miR-4731-5p,
hsa-miR-4741, hsa-miR-4753-3p, hsa-miR-4763-3p, hsa-miR-4768-5p, hsa-miR-4776-3p, hsa-miR-4783-5p, hsa-miR-490-3p, hsa-miR-498-5p, hsa-miR-5001-3p, hsa-miR-5001-5p, hsa-miR-5089-5p, hsa-miR-512-3p, hsa-miR-519d-3p, hsa-miR-520a-3p, hsa-miR-520b-3p, hsa-miR-520c-3p, hsa-miR-520d-3p, hsa-miR-520e-3p, hsa-miR-520g-3p, hsa-miR-520h, hsa-miR-526b-3p, hsa-miR-5571-3p, hsa-miR-5589-5p, hsa-miR-5590-5p, hsa-miR-603,
hsa-miR-6080, hsa-miR-6086, hsa-miR-618, hsa-miR-619-5p, hsa-miR-634, hsa-miR-6499-3p, hsa-miR-650, hsa-miR-6504-3p, hsa-miR-6506-5p, hsa-miR-6511a-5p, hsa-miR-6516-5p, hsa-miR-653-3p, hsa-miR-6727-3p, hsa-miR-6747-3p, hsa-miR-6771-3p, hsa-miR-6778-3p, hsa-miR-6779-5p, hsa-miR-6780a-5p, hsa-miR-6785-5p, hsa-miR-6791-3p, hsa-miR-6799-5p, hsa-miR-6808-5p, hsa-miR-6809-3p, hsa-miR-6823-5p, hsa-miR-6829-3p,
hsa-miR-6829-5p, hsa-miR-6833-3p, hsa-miR-6836-3p, hsa-miR-6866-5p, hsa-miR-6883-5p, hsa-miR-6893-5p, hsa-miR-7106-5p, hsa-miR-7151-3p, hsa-miR-762, hsa-miR-767-5p, hsa-miR-7851-3p, hsa-miR-7975, hsa-miR-8485, hsa-miR-922, hsa-miR-93-5p, hsa-miR-940

microRNA set: negative regulation of intestinal phytosterol absorption (GO:0010949)
